myotome (part 3 of 3)
Danio rerio, Alliance of Genome Resources curated wild-type expression

Muscle that develops from somite and gives rise to body wall muscle masses.

Identifier: ZFA:0001056
Synonyms: myomeres
Parent terms: is a anatomical entity; is a muscle; part of trunk musculature
Child terms with annotated genes: myotome somite 14 (1); myotome somite 4 (1); myotome somite 7 (1); myotome somite 1 (1); myotome somite 10 (1); epaxial myotome region (6); hypaxial myotome region (106); myoseptum (108)
Aspect: zebrafish anatomy

Genes expressed here, continued:
- pbdc1: (Segmentation:20-25 somites, RNA in situ); (Pharyngula:Prim-5, RNA in situ); 1 more
- myl4: (Segmentation:20-25 somites, RNA in situ); (Pharyngula:Prim-25, RNA in situ); 5 more
- col1a1a: (Larval:Protruding-mouth, RNA in situ) PMID:20102740; (Hatching:Long-pec, RNA in situ) PMID:20102740; 1 more
- pmpca: (Pharyngula:Prim-5, RNA in situ); (Segmentation:26+ somites, RNA in situ); 1 more
- hccsb: (Pharyngula:Prim-5, RNA in situ); (Segmentation:26+ somites, RNA in situ); 1 more
- lrrc39: (Pharyngula:Prim-25, RNA in situ); (Pharyngula:Prim-15, RNA in situ)
- kitlga (kit ligand a): (Larval:Day 4, RNA in situ) PMID:17257055
- hspa9: (Pharyngula:Prim-25, RNA in situ); (Segmentation:26+ somites, RNA in situ); 5 more
- ckmb (creatine kinase, M-type b): (Pharyngula:Prim-5, RNA in situ); (Pharyngula:Prim-15, RNA in situ); 6 more
- sgcg: (Segmentation:26+ somites, RNA in situ); (Pharyngula:Prim-25, RNA in situ); 6 more
- pxnb: (Pharyngula:Prim-15, RNA in situ) PMID:27806088
- ldb3b: (Segmentation:20-25 somites, RNA in situ); (Pharyngula:Prim-25, RNA in situ); 4 more
- synpo2lb: (Pharyngula:Prim-15, RNA in situ); (Pharyngula:Prim-5, RNA in situ); 3 more
- capza1b: (Pharyngula:Prim-15, RNA in situ); (Segmentation:26+ somites, RNA in situ); 5 more
- nr4a1: (Segmentation:26+ somites, RNA in situ); (Pharyngula:Prim-5, RNA in situ); 5 more
- cox6a1: (Segmentation:20-25 somites, RNA in situ); (Segmentation:26+ somites, RNA in situ); 3 more
- ptprma (protein tyrosine phosphatase receptor type Ma): (Segmentation:26+ somites, RNA in situ); (Segmentation:20-25 somites, RNA in situ); 1 more
- mob1bb: (Pharyngula:Prim-5, RNA in situ); (Segmentation:26+ somites, RNA in situ); 1 more
- chpt1: (Pharyngula:Prim-5, RNA in situ); (Segmentation:20-25 somites, RNA in situ); 1 more
- fbl: (Segmentation:26+ somites, RNA in situ); (Segmentation:20-25 somites, RNA in situ); 1 more
- dap3: (Pharyngula:Prim-5, RNA in situ); (Segmentation:20-25 somites, RNA in situ); 1 more
- sb:cb319: (Pharyngula:Prim-5, RNA in situ); (Segmentation:26+ somites, RNA in situ); 1 more
- slc2a12: (Segmentation:14-19 somites, RNA in situ)
- gli1: (Pharyngula:Prim-15, RNA in situ); (Pharyngula:Prim-25, RNA in situ)
- slc12a7b: (Segmentation:26+ somites, RNA in situ); (Segmentation:20-25 somites, RNA in situ); 1 more
- mrpl28: (Pharyngula:Prim-5, RNA in situ); (Pharyngula:High-pec, RNA in situ); 5 more
- tnnc1b: (Segmentation:26+ somites, RNA in situ); (Hatching:Long-pec, RNA in situ); 5 more
- aldoab: (Pharyngula:Prim-25, RNA in situ); (Pharyngula:Prim-5, RNA in situ); 5 more
- unc45b: (Segmentation:26+ somites, RNA in situ); (Segmentation:14-19 somites, RNA in situ); 3 more
- rabac1 (Rab acceptor 1 (prenylated)): (Segmentation:20-25 somites, RNA in situ); (Pharyngula:High-pec, RNA in situ); 5 more
- ckbb: (Pharyngula:Prim-5, RNA in situ); (Segmentation:26+ somites, RNA in situ); 1 more
- rbfox2 (RNA binding fox-1 homolog 2): (Adult, immunohistochemistry) PMID:28279710; (Juvenile:Days 45-89, immunohistochemistry) PMID:28279710
- slc2a2: (Larval:Protruding-mouth, RNA in situ) PMID:19458281
- slirp (SRA stem-loop interacting RNA binding protein): (Pharyngula:Prim-5, RNA in situ); (Segmentation:20-25 somites, RNA in situ); 1 more
- tpm2 (tropomyosin 2 (beta)): (Pharyngula:Prim-15, RNA in situ); (Pharyngula:Prim-5, RNA in situ); 5 more
- neb: (Segmentation:14-19 somites, RNA in situ); (Segmentation:26+ somites, RNA in situ); 7 more
- ppp1r12a: (Pharyngula:Prim-5, RNA in situ) PMID:27855159
- cers6: (Larval:Day 5, RNA in situ) PMID:23203913; (Hatching:Long-pec, RNA in situ) PMID:23203913
- acbd4: (Segmentation:20-25 somites, RNA in situ); (Segmentation:26+ somites, RNA in situ); 1 more
- mxra5b: (Pharyngula:Prim-5, RNA in situ); (Segmentation:26+ somites, RNA in situ); 1 more
- slc37a4b (solute carrier family 37 member 4b): (Segmentation:20-25 somites, RNA in situ); (Pharyngula:Prim-15, RNA in situ); 3 more
- glra4a: (Pharyngula:High-pec, RNA in situ); (Pharyngula:Prim-15, RNA in situ); 5 more
- pkd2: (Hatching:Long-pec, immunohistochemistry) PMID:16943304; (Larval:Day 5, RNA in situ) PMID:28271061; 1 more
- eif3jb: (Segmentation:26+ somites, RNA in situ); (Segmentation:20-25 somites, RNA in situ); 1 more
- cacnb1: (Pharyngula:Prim-5, RNA in situ); (Segmentation:20-25 somites, RNA in situ); 5 more
- gngt2a: (Segmentation:20-25 somites, RNA in situ); (Pharyngula:Prim-5, RNA in situ); 1 more
- trmt61a (tRNA methyltransferase 61A): (Pharyngula:Prim-15, RNA in situ); (Pharyngula:Prim-25, RNA in situ)
- mtx1b: (Segmentation:20-25 somites, RNA in situ); (Pharyngula:Prim-5, RNA in situ); 1 more
- wars1: (Segmentation:10-13 somites, RNA in situ) PMID:19007914; (Pharyngula:Prim-5, RNA in situ) PMID:19007914; 1 more
- cbsa: (Pharyngula:Prim-5, RNA in situ); (Pharyngula:Prim-15, RNA in situ); 3 more
- aifm1: (Hatching:Long-pec, RNA in situ); (Pharyngula:Prim-25, RNA in situ); 5 more
- im:7152121: (Pharyngula:Prim-25, RNA in situ); (Pharyngula:Prim-5, RNA in situ); 5 more
- ndufv1: (Segmentation:26+ somites, RNA in situ); (Pharyngula:Prim-5, RNA in situ); 5 more
- ephb3a: (Segmentation:26+ somites, RNA in situ); (Segmentation:20-25 somites, RNA in situ); 1 more
- kcnj5: (Hatching:Long-pec, RNA in situ) PMID:34558132; (Pharyngula:Prim-5, RNA in situ) PMID:34558132
- arpp21: (Segmentation:20-25 somites, RNA in situ); (Pharyngula:Prim-5, RNA in situ); 1 more
- hoxa9a: (Pharyngula:Prim-5, RNA in situ) PMID:21971947
- lama2: (Hatching:Long-pec, RNA in situ) PMID:17438294; (Larval:Day 5, RNA in situ) PMID:30566586; 3 more
- myh7l: (Pharyngula:Prim-25, RNA in situ); (Pharyngula:Prim-5, RNA in situ); 4 more
- im:7145019: (Pharyngula:Prim-5, RNA in situ); (Segmentation:26+ somites, RNA in situ); 1 more
- me2: (Pharyngula:Prim-15, RNA in situ); (Pharyngula:Prim-5, RNA in situ); 5 more
- gatm: (Segmentation:20-25 somites, RNA in situ); (Pharyngula:Prim-5, RNA in situ); 1 more
- rbfox1l: (Adult, immunohistochemistry) PMID:28279710; (Larval:Day 4, RNA in situ) PMID:19007914; 6 more
- cers4b: (Hatching:Long-pec, RNA in situ) PMID:23203913; (Larval:Day 5, RNA in situ) PMID:23203913
- im:7158176: (Segmentation:20-25 somites, RNA in situ); (Pharyngula:Prim-15, RNA in situ); 3 more
- mt-atp8: (Pharyngula:Prim-25, RNA in situ); (Pharyngula:High-pec, RNA in situ); 5 more
- ftsj3 (FtsJ RNA 2'-O-methyltransferase 3): (Pharyngula:Prim-5, RNA in situ); (Segmentation:26+ somites, RNA in situ); 1 more
- pdcd4a: (Segmentation:26+ somites, RNA in situ); (Segmentation:20-25 somites, RNA in situ); 1 more
- ogdha (oxoglutarate dehydrogenase a): (Segmentation:20-25 somites, RNA in situ); (Hatching:Long-pec, RNA in situ); 5 more
- fmnl2a: (Pharyngula:Prim-5, RNA in situ) PMID:23072729
- pvalb7: (Larval:Day 5, RNA in situ)
- ufsp2: (Segmentation:20-25 somites, RNA in situ); (Segmentation:26+ somites, RNA in situ); 1 more
- ssb (small RNA binding exonuclease protection factor La): (Pharyngula:Prim-5, RNA in situ); (Segmentation:26+ somites, RNA in situ); 1 more
- sardh: (Segmentation:20-25 somites, RNA in situ); (Pharyngula:Prim-15, RNA in situ); 3 more
- cers3a: (Hatching:Long-pec, RNA in situ) PMID:23203913
- rpl7l1: (Segmentation:26+ somites, RNA in situ); (Pharyngula:Prim-25, RNA in situ); 3 more
- phactr3b: (Segmentation:26+ somites, RNA in situ); (Pharyngula:Prim-5, RNA in situ); 1 more
- pvalb2: (Segmentation:20-25 somites, RNA in situ); (Pharyngula:Prim-5, RNA in situ); 1 more
- gapdh: (Pharyngula:Prim-25, RNA in situ); (Pharyngula:High-pec, RNA in situ); 2 more
- myo18b: (Segmentation:20-25 somites, RNA in situ) PMID:27879346; (Segmentation:14-19 somites, RNA in situ) PMID:27879346
- idh3b: (Segmentation:20-25 somites, RNA in situ); (Segmentation:26+ somites, RNA in situ); 1 more
- metap2a: (Segmentation:20-25 somites, RNA in situ); (Segmentation:26+ somites, RNA in situ); 3 more
- mmp14a: (Pharyngula:Prim-5, RNA in situ); (Segmentation:26+ somites, RNA in situ); 1 more
- im:7136258: (Pharyngula:Prim-25, RNA in situ); (Pharyngula:Prim-15, RNA in situ); 3 more
- myoz1a (myozenin 1a): (Pharyngula:High-pec, RNA in situ); (Hatching:Long-pec, RNA in situ); 5 more
- qkia: (Pharyngula:Prim-15, RNA in situ); (Hatching:Long-pec, RNA in situ); 6 more
- si:ch73-43g23.1: (Pharyngula:Prim-15, RNA in situ); (Pharyngula:High-pec, RNA in situ); 6 more
- bhlhe40: (Pharyngula:Prim-5, RNA in situ); (Pharyngula:Prim-25, RNA in situ); 3 more
- lrrc17: (Segmentation:20-25 somites, RNA in situ); (Segmentation:26+ somites, RNA in situ); 2 more
- park7: (Segmentation:20-25 somites, RNA in situ); (Pharyngula:Prim-25, RNA in situ); 5 more
- actn2b: (Segmentation:14-19 somites, RNA in situ) PMID:22767232; (Segmentation:5-9 somites, RNA in situ) PMID:22767232
- trip12: (Segmentation:14-19 somites, RNA in situ)
- aldocb: (Pharyngula:Prim-5, RNA in situ); (Segmentation:26+ somites, RNA in situ); 3 more
- cd34: (Pharyngula:Prim-15, RNA in situ); (Pharyngula:Prim-25, RNA in situ)
- mybbp1a (MYB binding protein (P160) 1a): (Segmentation:20-25 somites, RNA in situ); (Segmentation:26+ somites, RNA in situ); 1 more
- igfn1.1: (Pharyngula:High-pec, RNA in situ); (Pharyngula:Prim-15, RNA in situ); 5 more
- ckba: (Segmentation:26+ somites, RNA in situ); (Pharyngula:Prim-5, RNA in situ); 1 more
- acta1a (actin alpha 1, skeletal muscle a): (Pharyngula:Prim-15, RNA in situ); (Segmentation:20-25 somites, RNA in situ); 5 more
- six1b: (Segmentation:10-13 somites, RNA in situ) PMID:18789916
- sec24d (SEC24 homolog D, COPII coat complex component): (Larval:Day 4, RNA in situ) PMID:20442775; (Larval:Protruding-mouth, RNA in situ) PMID:20442775
- kcnf1a: (Pharyngula:Prim-5, RNA in situ); (Pharyngula:Prim-15, RNA in situ); 3 more
- hadhaa: (Segmentation:26+ somites, RNA in situ); (Pharyngula:Prim-5, RNA in situ); 1 more
- laptm4a: (Pharyngula:Prim-25, RNA in situ); (Pharyngula:Prim-5, RNA in situ); 3 more
- myoz1b: (Hatching:Long-pec, RNA in situ); (Pharyngula:High-pec, RNA in situ); 5 more
- tmx2a: (Pharyngula:Prim-25, RNA in situ); (Pharyngula:Prim-15, RNA in situ); 3 more
- dlc: (Pharyngula:Prim-15, RNA in situ); (Pharyngula:Prim-25, RNA in situ)
- cdv3: (Segmentation:20-25 somites, RNA in situ); (Pharyngula:Prim-5, RNA in situ); 1 more
- cand2 (cullin associated and neddylation dissociated 2 (putative)): (Segmentation:20-25 somites, RNA in situ); (Hatching:Long-pec, RNA in situ); 5 more
- fgf17: (Segmentation:26+ somites, RNA in situ); (Pharyngula:Prim-25, RNA in situ); 3 more
- fabp3: (Hatching:Long-pec, RNA in situ); (Pharyngula:High-pec, RNA in situ); 3 more
- pvalb1: (Segmentation:20-25 somites, RNA in situ); (Larval:Day 5, RNA in situ); 6 more
- slc25a3a: (Pharyngula:Prim-5, RNA in situ); (Segmentation:20-25 somites, RNA in situ); 3 more
- dyrk2: (Pharyngula:Prim-5, RNA in situ) PMID:23929741
- sb:cb597: (Pharyngula:Prim-5, RNA in situ); (Segmentation:26+ somites, RNA in situ); 1 more
- desma: (Larval:Protruding-mouth, RNA in situ) PMID:33820917; (Larval:Day 5, RNA in situ) PMID:33820917
- eef2k: (Segmentation:20-25 somites, RNA in situ); (Pharyngula:Prim-5, RNA in situ); 1 more
- myoz2b: (Segmentation:14-19 somites, RNA in situ); (Pharyngula:Prim-5, RNA in situ); 2 more
- atp1b2b: (Pharyngula:Prim-5, RNA in situ); (Pharyngula:Prim-25, RNA in situ); 3 more
- arl6ip1: (Pharyngula:Prim-5, RNA in situ) PMID:19097054
- romo1: (Pharyngula:High-pec, RNA in situ); (Pharyngula:Prim-15, RNA in situ); 5 more
- jam2a: (Segmentation:20-25 somites, RNA in situ); (Segmentation:20-25 somites, RNA in situ) PMID:22815827; 7 more
- nat10: (Segmentation:20-25 somites, RNA in situ); (Pharyngula:Prim-25, RNA in situ); 3 more
- ppp1r13ba: (Segmentation:26+ somites, RNA in situ); (Segmentation:20-25 somites, RNA in situ); 1 more
- btbd6b: (Segmentation:20-25 somites, RNA in situ); (Segmentation:26+ somites, RNA in situ); 1 more
- bnc2: (Larval:Days 14-20, RNA in situ) PMID:19956727
- dync2li1: (Segmentation:26+ somites, RNA in situ); (Pharyngula:Prim-5, RNA in situ); 1 more
- tomm34: (Pharyngula:High-pec, RNA in situ); (Segmentation:20-25 somites, RNA in situ); 5 more
- arxa: (Pharyngula:Prim-5, RNA in situ); (Hatching:Long-pec, RNA in situ); 5 more
- ahcy: (Pharyngula:Prim-5, RNA in situ); (Pharyngula:High-pec, RNA in situ); 5 more
- lrpprc: (Segmentation:26+ somites, RNA in situ); (Pharyngula:High-pec, RNA in situ); 5 more
- glud1b: (Pharyngula:Prim-5, RNA in situ); (Pharyngula:Prim-25, RNA in situ); 3 more
- tnni2a.1: (Pharyngula:Prim-15, RNA in situ); (Segmentation:26+ somites, RNA in situ); 5 more
- atp5if1b: (Pharyngula:Prim-5, RNA in situ); (Segmentation:20-25 somites, RNA in situ); 1 more
- wdr12: (Pharyngula:Prim-5, RNA in situ); (Pharyngula:Prim-25, RNA in situ); 4 more
- sars1: (Pharyngula:Prim-5, RNA in situ); (Hatching:Long-pec, RNA in situ); 5 more
- cers2b: (Larval:Day 5, RNA in situ) PMID:23203913; (Hatching:Long-pec, RNA in situ) PMID:23203913
- siah1: (Segmentation:20-25 somites, RNA in situ); (Segmentation:26+ somites, RNA in situ); 2 more
- sfrp2: (Hatching:Long-pec, RNA in situ); (Segmentation:20-25 somites, RNA in situ); 5 more
- slc25a12: (Segmentation:26+ somites, RNA in situ); (Pharyngula:Prim-15, RNA in situ); 5 more
- fn1b: (Segmentation:1-4 somites, RNA in situ) PMID:19007914; (Segmentation:5-9 somites, RNA in situ) PMID:19007914
- dhrs3b (dehydrogenase/reductase 3b): (Pharyngula:Prim-25, RNA in situ); (Pharyngula:Prim-15, RNA in situ)
- ckmt2a: (Segmentation:20-25 somites, RNA in situ); (Pharyngula:Prim-25, RNA in situ); 3 more
- smtnl2: (Pharyngula:Prim-5, RNA in situ); (Segmentation:20-25 somites, RNA in situ); 1 more
- shisa2a (shisa family member 2a): (Segmentation:26+ somites, RNA in situ); (Segmentation:20-25 somites, RNA in situ); 1 more
- atp5f1d: (Pharyngula:High-pec, RNA in situ); (Segmentation:20-25 somites, RNA in situ); 5 more
- ckmt2b: (Pharyngula:Prim-15, RNA in situ); (Pharyngula:Prim-25, RNA in situ); 6 more
- aarsd1 (alanyl-tRNA synthetase domain containing 1): (Pharyngula:Prim-25, RNA in situ); (Pharyngula:Prim-15, RNA in situ); 3 more
- tmod4: (Larval:Protruding-mouth, RNA in situ) PMID:25288681
- kcnj2a (potassium inwardly rectifying channel subfamily J member 2a): (Pharyngula:Prim-5, RNA in situ) PMID:34558132
- ahsa1a: (Segmentation:26+ somites, RNA in situ); (Hatching:Long-pec, RNA in situ); 5 more
- cers3b: (Larval:Day 5, RNA in situ) PMID:23203913; (Hatching:Long-pec, RNA in situ) PMID:23203913
- aldh6a1 (aldehyde dehydrogenase 6 family, member A1): (Pharyngula:Prim-5, RNA in situ); (Segmentation:20-25 somites, RNA in situ); 5 more
- ankhb: (Larval:Protruding-mouth, RNA in situ) PMID:39311118; (Larval:Day 4, RNA in situ) PMID:39311118
- trim63b: (Segmentation:26+ somites, RNA in situ); (Segmentation:14-19 somites, RNA in situ); 7 more
- slc25a16: (Pharyngula:Prim-5, RNA in situ); (Segmentation:26+ somites, RNA in situ); 1 more
- krt8: (Pharyngula:Prim-25, RNA in situ); (Pharyngula:Prim-15, RNA in situ)
- zgc:66479: (Segmentation:26+ somites, RNA in situ); (Pharyngula:Prim-5, RNA in situ); 3 more
- pbld2: (Segmentation:20-25 somites, RNA in situ); (Pharyngula:Prim-5, RNA in situ); 5 more
- ldhba: (Segmentation:26+ somites, RNA in situ); (Segmentation:20-25 somites, RNA in situ); 3 more
- grem1a: (Pharyngula:Prim-5, RNA in situ) PMID:15749084
- synpo2b: (Pharyngula:Prim-15, RNA in situ); (Pharyngula:Prim-5, RNA in situ); 6 more
- hhatla: (Pharyngula:High-pec, RNA in situ); (Pharyngula:Prim-25, RNA in situ); 6 more
- ppan: (Pharyngula:Prim-5, RNA in situ); (Segmentation:26+ somites, RNA in situ); 1 more
- vcla: (Pharyngula:Prim-5, RNA in situ); (Segmentation:20-25 somites, RNA in situ); 5 more
- zgc:101858: (Pharyngula:Prim-5, RNA in situ); (Segmentation:20-25 somites, RNA in situ); 1 more
- chuk (component of inhibitor of nuclear factor kappa B kinase complex): (Hatching:Long-pec, RNA in situ) PMID:16051172; (Hatching:Pec-fin, RNA in situ) PMID:16051172
- ndufs4: (Larval:Day 4, RNA in situ) PMID:22465854; (Hatching:Long-pec, RNA in situ) PMID:22465854; 2 more
- apobec2a: (Pharyngula:Prim-15, RNA in situ); (Pharyngula:Prim-25, RNA in situ); 9 more
- vdac3: (Pharyngula:Prim-25, RNA in situ); (Pharyngula:Prim-5, RNA in situ); 5 more
- ppdpfa: (Pharyngula:Prim-5, RNA in situ); (Segmentation:20-25 somites, RNA in situ); 3 more
- crabp2a: (Segmentation:26+ somites, RNA in situ); (Pharyngula:Prim-5, RNA in situ); 1 more
- lama4: (Larval:Protruding-mouth, RNA in situ) PMID:22859503; (Larval:Day 5, RNA in situ) PMID:30566586; 2 more
- rab3ip: (Segmentation:20-25 somites, RNA in situ); (Segmentation:26+ somites, RNA in situ); 1 more
- col6a4b: (Larval:Day 5, RNA in situ) PMID:26362255; (Hatching:Long-pec, RNA in situ) PMID:26362255
- aldh7a1 (aldehyde dehydrogenase 7 family, member A1): (Segmentation:20-25 somites, RNA in situ); (Pharyngula:Prim-5, RNA in situ); 6 more
- celf2: (Pharyngula:Prim-5, RNA in situ); (Segmentation:26+ somites, RNA in situ); 1 more
- ndst1b: (Pharyngula:Prim-5, RNA in situ) PMID:25767878
- pdhb: (Segmentation:26+ somites, RNA in situ); (Pharyngula:Prim-5, RNA in situ); 1 more
- xbp1: (Pharyngula:Prim-25, RNA in situ); (Pharyngula:Prim-5, RNA in situ); 3 more
- si:ch211-142k18.1: (Segmentation:26+ somites, RNA in situ); (Pharyngula:Prim-15, RNA in situ); 3 more
- hax1 (HCLS1 associated protein X-1): (Segmentation:26+ somites, RNA in situ); (Pharyngula:Prim-5, RNA in situ); 1 more
- ivd: (Segmentation:20-25 somites, RNA in situ); (Pharyngula:Prim-5, RNA in situ); 1 more
- actn3a: (Pharyngula:Prim-15, RNA in situ); (Pharyngula:Prim-5, RNA in situ); 5 more
- cnbpa: (Segmentation:20-25 somites, RNA in situ); (Segmentation:26+ somites, RNA in situ); 4 more
- fkrp: (Pharyngula:Prim-15, RNA in situ) PMID:18632251
- mir30a: (Larval:Protruding-mouth, RNA in situ) PMID:24634509
- nansa: (Segmentation:20-25 somites, RNA in situ); (Pharyngula:Prim-5, RNA in situ); 1 more
- zgc:77225: (Segmentation:10-13 somites, RNA in situ) PMID:19007914; (Segmentation:14-19 somites, RNA in situ) PMID:19007914
- im:6901619: (Pharyngula:Prim-5, RNA in situ); (Segmentation:20-25 somites, RNA in situ); 1 more
- eno1a (enolase 1a, (alpha)): (Pharyngula:Prim-15, RNA in situ); (Pharyngula:High-pec, RNA in situ); 5 more
- rrp12 (ribosomal RNA processing 12 homolog): (Pharyngula:Prim-25, RNA in situ); (Segmentation:26+ somites, RNA in situ); 3 more
- tnnt3a: (Pharyngula:Prim-25, RNA in situ); (Pharyngula:Prim-15, RNA in situ); 5 more
- hoxc6b: (Pharyngula:High-pec, RNA in situ); (Pharyngula:Prim-25, RNA in situ); 2 more
- lmna: (Pharyngula:Prim-15, RNA in situ); (Pharyngula:Prim-25, RNA in situ)
- sh3bp4a: (Pharyngula:Prim-25, RNA in situ); (Pharyngula:Prim-15, RNA in situ)
- cyp4t8: (Segmentation:20-25 somites, RNA in situ); (Pharyngula:Prim-5, RNA in situ); 1 more
- mtor (mechanistic target of rapamycin kinase): (Pharyngula:High-pec, RNA in situ); (Pharyngula:Prim-5, RNA in situ); 5 more
- reep1: (Pharyngula:Prim-5, RNA in situ) PMID:36834939
- jph2: (Segmentation:26+ somites, RNA in situ); (Pharyngula:High-pec, RNA in situ); 5 more
- cdkn1bb: (Segmentation:26+ somites, RNA in situ); (Segmentation:20-25 somites, RNA in situ); 1 more
- akap12b: (Pharyngula:Prim-5, RNA in situ) PMID:25534553
- sb:eu700: (Segmentation:20-25 somites, RNA in situ); (Pharyngula:Prim-15, RNA in situ); 3 more
- mylkb: (Larval:Day 5, RNA in situ) PMID:20002541; (Larval:Day 4, RNA in situ) PMID:20002541; 1 more
- acta2: (Larval:Day 5, RNA in situ); (Hatching:Long-pec, RNA in situ); 7 more
- tpm3: (Pharyngula:Prim-15, RNA in situ); (Larval:Day 5, RNA in situ); 6 more
- sb:cb560: (Segmentation:14-19 somites, RNA in situ) PMID:19007914; (Segmentation:5-9 somites, RNA in situ) PMID:19007914; 5 more
- aspolin: (Pharyngula:Prim-5, RNA in situ) PMID:20878432
- bysl: (Pharyngula:Prim-5, RNA in situ); (Segmentation:26+ somites, RNA in situ); 1 more
- naa10: (Segmentation:20-25 somites, RNA in situ); (Segmentation:26+ somites, RNA in situ); 2 more
- riok3: (Segmentation:26+ somites, RNA in situ); (Pharyngula:Prim-5, RNA in situ); 1 more
- tufm: (Pharyngula:Prim-5, RNA in situ); (Segmentation:20-25 somites, RNA in situ); 1 more
- dmrt2a: (Segmentation:26+ somites, RNA in situ); (Pharyngula:Prim-5, RNA in situ); 1 more
- tm4sf5: (Pharyngula:Prim-5, RNA in situ) PMID:24897542
- cfl2: (Segmentation:26+ somites, RNA in situ); (Pharyngula:High-pec, RNA in situ); 5 more
- si:dkey-177p2.5: (Pharyngula:Prim-5, RNA in situ); (Pharyngula:Prim-25, RNA in situ); 3 more
- ndufb10: (Pharyngula:Prim-15, RNA in situ); (Pharyngula:Prim-5, RNA in situ); 5 more
- neurl1b: (Segmentation:26+ somites, RNA in situ); (Segmentation:20-25 somites, RNA in situ); 1 more
- pdgfra: (Pharyngula:Prim-25, RNA in situ); (Pharyngula:Prim-15, RNA in situ)
- ube2d3: (Hatching:Long-pec, RNA in situ); (Segmentation:26+ somites, RNA in situ); 5 more
- alcamb: (Pharyngula:Prim-15, RNA in situ) PMID:16750657; (Hatching:Long-pec, RNA in situ) PMID:16750657; 1 more
- itga6b: (Larval:Protruding-mouth, RNA in situ) PMID:22859503
- sema3ab: (Pharyngula:Prim-5, RNA in situ) PMID:16110501
- pdap1b: (Pharyngula:Prim-5, RNA in situ); (Segmentation:20-25 somites, RNA in situ); 2 more
- frem3: (Segmentation:20-25 somites, RNA in situ); (Pharyngula:Prim-5, RNA in situ) PMID:19007914; 5 more
- lemd1: (Segmentation:20-25 somites, RNA in situ); (Pharyngula:Prim-5, RNA in situ); 3 more
- eif4ebp3l: (Hatching:Long-pec, RNA in situ) PMID:24143132; (Pharyngula:Prim-15, RNA in situ); 4 more
- ndufb4: (Pharyngula:Prim-5, RNA in situ); (Pharyngula:Prim-25, RNA in situ); 3 more
- prickle1b: (Segmentation:20-25 somites, RNA in situ); (Pharyngula:Prim-5, RNA in situ); 1 more
- nipsnap2: (Pharyngula:Prim-5, RNA in situ) PMID:30982665
- hmcn2: (Segmentation:26+ somites, RNA in situ); (Segmentation:20-25 somites, RNA in situ); 1 more
- ncam1a (neural cell adhesion molecule 1a): (Pharyngula:Prim-25, RNA in situ); (Pharyngula:Prim-15, RNA in situ)
- ptp4a1: (Larval:Protruding-mouth, RNA in situ) PMID:23641863
- cmss1 (cms1 ribosomal small subunit homolog): (Segmentation:20-25 somites, RNA in situ); (Segmentation:26+ somites, RNA in situ); 1 more
- gpc1b: (Pharyngula:Prim-15, RNA in situ); (Segmentation:20-25 somites, RNA in situ); 4 more
- itga7: (Larval:Protruding-mouth, RNA in situ) PMID:22859503
- pax7a: (Larval:Days 21-29, immunohistochemistry) PMID:17276339; (Larval:Protruding-mouth, immunohistochemistry) PMID:17276339; 4 more
- mef2aa: (Pharyngula:Prim-25, RNA in situ); (Hatching:Long-pec, RNA in situ) PMID:24143132; 4 more
- mybpha (myosin binding protein Ha): (Larval:Day 5, RNA in situ)
- gpt2: (Segmentation:26+ somites, RNA in situ); (Pharyngula:Prim-5, RNA in situ); 1 more
- plod3: (Segmentation:20-25 somites, RNA in situ) PMID:16731508; (Segmentation:14-19 somites, RNA in situ) PMID:16731508
- im:6894471: (Hatching:Long-pec, RNA in situ); (Pharyngula:High-pec, RNA in situ); 5 more
- ntmt1: (Pharyngula:Prim-15, RNA in situ); (Segmentation:14-19 somites, RNA in situ); 4 more
- zgc:92907: (Segmentation:26+ somites, RNA in situ); (Pharyngula:Prim-5, RNA in situ); 1 more
- myhz1.1: (Segmentation:26+ somites, RNA in situ); (Segmentation:20-25 somites, RNA in situ); 2 more
- prelp: (Pharyngula:Prim-25, RNA in situ); (Pharyngula:Prim-15, RNA in situ)
- lmo7b: (Pharyngula:Prim-5, RNA in situ) PMID:18065431

Further genes annotated to more specific terms (81):
- kcnk10a (potassium two pore domain channel subfamily K member 10a)
- uox (urate oxidase)
- clec3bb (C-type lectin domain family 3, member Bb)
- en1a (engrailed homeobox 1a)
- mmp15b (matrix metallopeptidase 15b)
- dre-mir-19a (microRNA 19a)
- lyve1b (lymphatic vessel endothelial hyaluronic receptor 1b)
- eya2 (EYA transcriptional coactivator and phosphatase 2)
- rasl11a (RAS-like, family 11, member A)
- dchs1b (dachsous cadherin-related 1b)
- tbx2b (T-box transcription factor 2b)
- mmp14b (matrix metallopeptidase 14b (membrane-inserted))
- lamc3 (laminin subunit gamma 3)
- septin9a (septin 9a)
- anos1b (anosmin 1b)
- dpm3 (dolichyl-phosphate mannosyltransferase subunit 3, regulatory)
- bcam (basal cell adhesion molecule (Lutheran blood group))
- col1a1b (collagen, type I, alpha 1b)
- jam2b (junctional adhesion molecule 2b)
- notum2 (notum pectinacetylesterase 2)
- ifi44a7 (interferon induced protein 44a7)
- grna (granulin a)
- dpm1 (dolichyl-phosphate mannosyltransferase subunit 1, catalytic)
- en2a (engrailed homeobox 2a)
- cxcr4b (C-X-C motif chemokine receptor 4b)
- fras1 (Fraser extracellular matrix complex subunit 1)
- phlda2 (pleckstrin homology-like domain, family A, member 2)
- efnb3b (ephrin B3b)
- twist3 (twist3)
- itgbl1 (integrin subunit beta like 1)
- ccbe1 (collagen and calcium binding EGF domains 1)
- ptk2ab (protein tyrosine kinase 2ab)
- adamts16 (ADAM metallopeptidase with thrombospondin type 1 motif, 16)
- plce1 (phospholipase C, epsilon 1)
- nid1a (nidogen 1a)
- igsf11 (immunoglobulin superfamily member 11)
- mmp11b (matrix metallopeptidase 11b)
- nphp3 (nephronophthisis 3)
- hk1 (hexokinase 1)
- ccdc80l1 (coiled-coil domain containing 80 like 1)
- gtsf1 (gametocyte specific factor 1)
- hlx1 (H2.0 like homeo box 1)
- fgfrl1a (fibroblast growth factor receptor like 1a)
- nuak1b (NUAK family, SNF1-like kinase, 1b)
- col18a1a (collagen type XVIII alpha 1 chain a)
- dpm2 (dolichyl-phosphate mannosyltransferase subunit 2, regulatory)
- hk2 (hexokinase 2)
- adamts14 (ADAM metallopeptidase with thrombospondin type 1 motif, 14)
- col1a2 (collagen, type I, alpha 2)
- meis2b (Meis homeobox 2b)
- tln1 (talin 1)
- fignl1 (fidgetin like 1)
- comp (cartilage oligomeric matrix protein)
- hspb9l (heat shock protein, alpha-crystallin-related, b9-like)
- brinp2 (BMP/retinoic acid inducible neural specific 2)
- tek (TEK tyrosine kinase, endothelial)
- scxa (scleraxis bHLH transcription factor a)
- mmp2 (matrix metallopeptidase 2)
- matn4 (matrilin 4)
- camk2d1 (calcium/calmodulin dependent protein kinase II delta 1)
- tnmd (tenomodulin)
- tnni4b.3 (troponin I4b, tandem duplicate 3)
- tncb (tenascin Cb)
- vwa2 (von Willebrand factor A domain containing 2)
- dre-mir-19b (microRNA 19b)
- wif1 (wnt inhibitory factor 1)
- cdkl5 (cyclin dependent kinase like 5)
- lamb1a (laminin subunit beta 1a)
- myl2a (myosin, light chain 2a, regulatory, cardiac, slow)
- nr5a2 (nuclear receptor subfamily 5, group A, member 2)
- im:7159607
- scxb (scleraxis bHLH transcription factor b)
- hoxb6a (homeobox B6a)
- en1b (engrailed homeobox 1b)
- cxcl12a (C-X-C motif chemokine ligand 12a)
- lpla (lipoprotein lipase a)
- gadd45ga (growth arrest and DNA damage inducible gamma a)
- ilk (integrin linked kinase)
- dysf (dysferlin, limb girdle muscular dystrophy 2B (autosomal recessive))
- chsy1 (chondroitin sulfate synthase 1)
- vegfc (vascular endothelial growth factor c)
